Disease: hypertrichosis
Species: Xenopus laevis
Database: Alliance of Genome Resources disease annotations
Description: A hair disease characterized by hair growth that is abnormal in quantity or location.
Identifier: DOID:420
Synonyms: hypertrichoses
Parent terms: is a hair disease
Child terms with annotated genes: Fontaine progeroid syndrome (2); Barber-Say syndrome (2); Oliver-McFarlane syndrome (2); Coffin-Siris syndrome (24)
Evidence codes: IEA electronic annotation

Associated genes (2):
- abca5.S (ATP binding cassette subfamily A member 5 S homeolog): implicated via orthology, IEA based on ABCA5 (Hsa)
- abca5.L (ATP binding cassette subfamily A member 5 L homeolog): implicated via orthology, IEA based on ABCA5 (Hsa)

Further genes annotated to more specific terms (30):
arid1a.L, arid1a.S, arid1b.L, arid1b.S, arid2.L, arid2.S, bicra.L, bicra.S, dpf2.L, dpf2.S, pnpla6.L, pnpla6.S, slc25a24.L, slc25a24.S, smarca4.L, smarca4.S, smarcb1.L, smarcb1.S, smarcc2.L, smarcc2.S, smarcd1.L, smarcd1.S, smarce1.L, smarce1.S, sox11.L,
sox11.S, sox4.L, sox4.S, twist2.L, twist2.S
